Organism: Homo sapiens
Source: ChEA3 tissue library, liver
Content: genes co-expressed with the factor in samples of this tissue

Co-expressed genes (300):
ZC3H7A, G3BP2, COPB1, AP1G1, UBFD1, ARCN1, RYK, GLG1, SCAF8, FAF2, VPS35, TTC3, CAND1, USP25, SEC31A, PRRC1, DPY19L3, GSPT1, ADAM10, POLR2B, DYNC1LI2, ETAA1, KLHL9, URI1, RSPRY1,
SMARCAD1, YME1L1, MTMR9, BRD7, WDFY1, RAB3GAP1, TMEM181, SP3, STT3B, MBTPS1, CASD1, EXOC1, AKAP10, TNKS2, PLEKHA8, PRKCI, ZNF146, UBTD2, CSDE1, MORF4L1, COPB2, CUL3, PCYT1A, USP46, EXOC6B,
CLTC, MSANTD4, MTX3, TMEM131, ZFR, NRAS, ENTPD4, MIER3, USO1, TRAM2, CAB39, KPNA3, NCKAP1, TRIP12, SPART, DCTN5, HS2ST1, TCF12, TMEM87B, ZMYM4, SMARCA5, BFAR, GLS, TM9SF3, SEPTIN2,
CCNJ, ANKIB1, MEX3C, TNPO1, PIK3C2A, RBPJ, GTF3C4, USP7, GTF2IP4, KDM1A, RABEP1, RASA1, SNX25, SCRN1, PJA2, RALGAPB, AGFG1, KIAA0753, DNAJC10, ANKRD13C, PIGN, TMEM263, HDLBP, SOS1, MAN2A1,
SSR3, DESI2, SLC9A6, USP47, UBE4A, ACTR2, WWC2, RB1, XRN2, TEX10, TMEM184C, ZNF561, MATR3, FKTN, ZBTB6, COG6, FKBP14, SLC30A6, LATS1, BTBD1, MARCHF7, DCAF17, SGTB, GXYLT1, ZDHHC7,
IREB2, DNAJB14, SCARB2, DNAJC13, KIF5B, CEP120, MIB1, SEC23IP, DDB1, SPCS3, PARP4, SIKE1, PAPOLA, SLC25A36, PPP4R1, CDC50A, POLI, APPBP2, EIF4G2, ERLIN2, MCFD2, HSPA13, SECISBP2L, PTBP3, SF3B1,
MFN1, ZZZ3, ADAM17, NOMO1, MAP3K7, METAP1, CAPN7, ZFP28, DHX32, COG5, CDV3, TENT4B, MANBA, ZFYVE9, MFAP3, PRNP, SPIRE1, NSMAF, THAP12, PGM3, KDM5B, DLG1, PFN2, RC3H2, UBP1,
SEC24D, TMEM237, TRIM32, VPS54, TWF1, PPP2R3A, XPO4, FAR1, PPP1CC, PAFAH1B1, GOPC, BMPR2, AKAP11, MTNAP1, PKN2, DHX15, ZKSCAN2, HYCC1, ETF1, ZMYM1, SSR1, OGFOD1, CSNK2A2, TNKS, DDX20,
NT5C2, CBFB, SLC35F5, USP53, FRS2, SERINC1, SENP6, TEAD1, YIPF5, SNTB2, CCDC6, FOXJ3, SLC71A2, PDCD6IP, MAPK1, ZDHHC20, SDAD1, BZW1, KARS1, MORF4L2, ACTR8, ZNF286A, RPS6KB1, DMXL1, APAF1,
BLTP1, RABGAP1, AP3B1, ZNF134, FAM168B, CAPRIN1, GSK3B, CD164, SNX19, BBX, ZDBF2, TLK2, VEZT, RELCH, ATP2B1, POFUT3, R3HCC1L, POLR2M, PCDHGB7, DIS3, SNX14, SMC5, KRAS, AFF4, AP2B1,
PIKFYVE, ZNF12, ZSCAN20, IST1, RCOR1, UBA6, SLC7A6OS, TP53BP1, ZNF607, CALU, SEMA6D, KPNA4, TRIM37, MAK16, ARMCX2, DPP8, ERBIN, QSER1, ZNF614, CNOT1, ABCE1, SPIN1, ANKRD50, SLC36A4, CLIC4,
SUPT20H, MYO9A, SYNCRIP, WDR82, PTPN13, EXOC5, RAB23, CREB3L2, APC, WDR11, CAMSAP2, KIDINS220, AC084219.2, PDS5A, ARPP19, UBE2G1, WASHC4, ECPAS, OSBPL8, ZNF827, RBM12, SEC61A1, RHOBTB3, RANBP2, STAG1

Transcription factor: ATMIN (ATM interactor)
